Organism: Homo sapiens
Source: miEAA, miRTarBase mature

microRNAs (2):
hsa-miR-124-3p hsa-miR-449a

microRNA set: MFAP4
